Curated Gene Ontology annotations of one organism
Evidence codes: ISS sequence or structural similarity

extracellular region (cellular component, GO:0005576)
- Q5UCB8 (Genome polyprotein): located in, ISS

host cell cytoplasm (cellular component, GO:0030430)
- Q5UCB8: located in, ISS

host cell endoplasmic reticulum membrane (cellular component, GO:0044167)
- Q5UCB8: located in, ISS

host cell mitochondrion (cellular component, GO:0033650)
- Q5UCB8: located in, ISS

host cell nucleus (cellular component, GO:0042025)
- Q5UCB8: located in, ISS

virion membrane (cellular component, GO:0055036)
- Q5UCB8: located in, ISS

symbiont-mediated activation of host autophagy (biological process, GO:0039520)
- Q5UCB8: involved in, ISS

Organism: Dengue virus 4 Singapore/8976/1995
